Organism: Homo sapiens
Source: Harmonizome dataset NURSA Protein Complexes
Set type: protein complex
Association: protein-protein complex associations by identification of protein in complex recovered using IP-MS
Measurement: protein complex by immuno-precipitation followed by mass spectrometry

Genes (92):
- ACTG2 (actin gamma 2, smooth muscle)
- AHCYL1 (adenosylhomocysteinase like 1)
- AHCYL2 (adenosylhomocysteinase like 2)
- ARHGAP6 (Rho GTPase activating protein 6)
- ARID3A (AT-rich interaction domain 3A)
- ATP10B (ATPase phospholipid transporting 10B (putative))
- BAG6 (BAG cochaperone 6)
- CAPRIN1 (cell cycle associated protein 1)
- CCDC39 (coiled-coil domain 39 molecular ruler complex subunit)
- CCDC88A (coiled-coil and HOOK domain protein 88A)
- CLTC (clathrin heavy chain)
- CLUH (CLUH binding protein of NUMT mRNA)
- CPD (carboxypeptidase D)
- CRMP1 (collapsin response mediator protein 1)
- DARS1 (aspartyl-tRNA synthetase 1)
- DDX17 (DEAD-box helicase 17)
- DYNC1H1 (dynein cytoplasmic 1 heavy chain 1)
- EEF1A1 (eukaryotic translation elongation factor 1 alpha 1)
- EEF1A2 (eukaryotic translation elongation factor 1 alpha 2)
- EEF1G (eukaryotic translation elongation factor 1 gamma)
- EIF2S1 (eukaryotic translation initiation factor 2 subunit alpha)
- EIF3A (eukaryotic translation initiation factor 3 subunit A)
- EIF3B (eukaryotic translation initiation factor 3 subunit B)
- EIF3C (eukaryotic translation initiation factor 3 subunit C)
- EIF3D (eukaryotic translation initiation factor 3 subunit D)
- EIF3E (eukaryotic translation initiation factor 3 subunit E)
- EIF3F (eukaryotic translation initiation factor 3 subunit F)
- EIF3G (eukaryotic translation initiation factor 3 subunit G)
- EIF3H (eukaryotic translation initiation factor 3 subunit H)
- EIF3I (eukaryotic translation initiation factor 3 subunit I)
- EIF3K (eukaryotic translation initiation factor 3 subunit K)
- EIF3L (eukaryotic translation initiation factor 3 subunit L)
- EIF3M (eukaryotic translation initiation factor 3 subunit M)
- EPRS1 (glutamyl-prolyl-tRNA synthetase 1)
- GANAB (glucosidase II alpha subunit)
- HNRNPU (heterogeneous nuclear ribonucleoprotein U)
- HSP90AB1 (heat shock protein 90 alpha family class B member 1)
- HSPA1B (heat shock protein family A (Hsp70) member 1B)
- HSPA1L (heat shock protein family A (Hsp70) member 1 like)
- HSPA2 (heat shock protein family A (Hsp70) member 2)
- HSPA4 (heat shock protein family A (Hsp70) member 4)
- HSPA5 (heat shock protein family A (Hsp70) member 5)
- HSPA6 (heat shock protein family A (Hsp70) member 6)
- HSPA8 (heat shock protein family A (Hsp70) member 8)
- HSPB1 (heat shock protein family B (small) member 1)
- IARS1 (isoleucyl-tRNA synthetase 1)
- INF2 (inverted formin 2)
- INPPL1 (inositol polyphosphate phosphatase like 1)
- KANK2 (KN motif and ankyrin repeat domains 2)
- KARS1 (lysyl-tRNA synthetase 1)
- KLHDC7A (kelch domain containing 7A)
- KNSTRN (kinetochore localized astrin (SPAG5) binding protein)
- LMNA (lamin A/C)
- MAP4K4 (mitogen-activated protein kinase kinase kinase kinase 4)
- MARS1 (methionyl-tRNA synthetase 1)
- PAWR (pro-apoptotic WT1 regulator)
- PDE3A (phosphodiesterase 3A)
- PDE3B (phosphodiesterase 3B)
- PML (PML nuclear body scaffold)
- PPP2R3B (protein phosphatase 2 regulatory subunit B''beta)
- PRKAR2A (protein kinase cAMP-dependent type II regulatory subunit alpha)
- PTPRB (protein tyrosine phosphatase receptor type B)
- PTPRN2 (protein tyrosine phosphatase receptor type N2)
- RARS1 (arginyl-tRNA synthetase 1)
- RBBP7 (RB binding protein 7, chromatin remodeling factor)
- RPL11 (ribosomal protein L11)
- RPL8 (ribosomal protein L8)
- RPS18 (ribosomal protein S18)
- RPS3 (ribosomal protein S3)
- RPUSD2 (RNA pseudouridine synthase domain containing 2)
- RUVBL2 (RuvB like AAA ATPase 2)
- SPAG5 (sperm associated antigen 5)
- TDG (thymine DNA glycosylase)
- TDRD3 (tudor domain containing 3)
- TLNRD1 (talin rod domain containing 1)
- TOP2A (DNA topoisomerase II alpha)
- TOP2B (DNA topoisomerase II beta)
- TRAP1 (TNF receptor associated protein 1)
- TRIM21 (tripartite motif containing 21)
- TRIM3 (tripartite motif containing 3)
- TRPM8 (transient receptor potential cation channel subfamily M member 8)
- TUBA1C (tubulin alpha 1c)
- TUBA3E (tubulin alpha 3e)
- TUBA4A (tubulin alpha 4a)
- TUBB (tubulin beta class I)
- TUBB2A (tubulin beta 2A class IIa)
- TUBB4B (tubulin beta 4B class IVb)
- TUBB6 (tubulin beta 6 class V)
- UBA52 (ubiquitin A-52 residue ribosomal protein fusion product 1)
- UBL4A (ubiquitin like 4A)
- VIM (vimentin)
- WDR91 (WD repeat domain 91)

Gene set: BL465 (AHCYL2)
